# phosphoprotein phosphatase activity

Organism: Homo sapiens
Source: Gene Ontology annotations
Aspect: molecular function
Evidence codes: IBA biological aspect of ancestor; IDA direct assay; IEA electronic annotation; IMP mutant phenotype; ISS sequence or structural similarity; NAS non-traceable author statement; TAS traceable author statement

Catalysis of the reaction: a phosphoprotein + H2O = a protein + phosphate. Together with protein kinases, these enzymes control the state of phosphorylation of cellular proteins and thereby provide an important mechanism for regulating cellular activity.

Genes annotated directly (33):
- PTPN11 (protein tyrosine phosphatase non-receptor type 11): enables, IDA PMID:15133037; IEA
- PTPRF (protein tyrosine phosphatase receptor type F): enables, IDA PMID:21976490
- CDC25C (cell division cycle 25C): enables, TAS
- PTPN12 (protein tyrosine phosphatase non-receptor type 12): enables, IDA PMID:27134172; IEA
- CTDP1 (CTD phosphatase 1): enables, TAS; IEA
- CDC25B (cell division cycle 25B): enables, IDA (has input CDK1) PMID:20360007; TAS
- MTM1 (myotubularin 1): enables, IDA PMID:9537414
- PPP1CA (protein phosphatase 1 catalytic subunit alpha): enables, IMP PMID:22311981; ISS (has input AXIN1); IEA
- PTPRS (protein tyrosine phosphatase receptor type S): enables, IDA PMID:8524829
- DUSP2 (dual specificity phosphatase 2): enables, IBA; IEA
- PPP2CA (protein phosphatase 2 catalytic subunit alpha): contributes to, IDA PMID:30595372 | enables, TAS (has input MAPT) PMID:28386764
- PPP1R3B (protein phosphatase 1 regulatory subunit 3B): contributes to, IEA
- PPP5C (protein phosphatase 5 catalytic subunit): enables, TAS (has input MAPT) PMID:28386764; IEA; ISS PMID:9383998
- PPP2R2A (protein phosphatase 2 regulatory subunit Balpha): contributes to, IDA PMID:30595372
- PPP1CC (protein phosphatase 1 catalytic subunit gamma): enables, TAS
- SSH2 (slingshot protein phosphatase 2): enables, IDA PMID:11832213; IBA
- DLG1 (discs large MAGUK scaffold protein 1): enables, TAS PMID:15302935
- CTDNEP1 (CTD nuclear envelope phosphatase 1): enables, IDA PMID:22134922
- CDC25A (cell division cycle 25A): enables, IDA (has input CDK1) PMID:20360007; TAS
- PTPN1 (protein tyrosine phosphatase non-receptor type 1): enables, IMP PMID:22045810
- PPP2R1A (protein phosphatase 2 scaffold subunit Aalpha): contributes to, IDA PMID:30595372
- PTPA (protein phosphatase 2 phosphatase activator): contributes to, IDA PMID:16916641
- HTT (huntingtin): enables, IMP (has input UniProtKB:Q9XZE5) PMID:21562226
- SSH1 (slingshot protein phosphatase 1): enables, IDA PMID:11832213; IMP PMID:19000834; IBA
- PTEN (phosphatase and tensin homolog): enables, IDA PMID:21241890
- TIMM50 (translocase of inner mitochondrial membrane 50): enables, IDA PMID:15044455
- DUSP16 (dual specificity phosphatase 16): enables, IMP (has input MAPK8) PMID:11489891; IEA
- PDXP (pyridoxal phosphatase): enables, IDA PMID:15580268; IDA PMID:19000834
- DUSP1 (dual specificity phosphatase 1): enables, IBA; IEA
- DUSP9 (dual specificity phosphatase 9): enables, TAS PMID:9030581
- PPM1H (protein phosphatase, Mg2+/Mn2+ dependent 1H): enables, IMP PMID:22586611
- DUSP26 (dual specificity phosphatase 26): enables, IDA (has input KIFAP3) PMID:19043453
- PPP4R1 (protein phosphatase 4 regulatory subunit 1): contributes to, ISS

Genes annotated directly: enables, IEA (27):
CDKN3, DUSP12, DUSP21, DUSP6, DUSP8, EPM2A, PPEF1, PPEF2, PPM1A, PPM1B, PPM1F, PPM1G, PPM1N, PPP1CB, PPP1R3D, PPP1R3E, PPP2CB, PPP3R1, PTPMT1, SSU72, SSU72L1, SSU72L2, SSU72L3, SSU72L4, SSU72L5,
SSU72L6, UBLCP1

Genes annotated directly: enables, IBA (4):
- CTDSPL2 (CTD small phosphatase like 2)
- DUSP4 (dual specificity phosphatase 4)
- DUSP5 (dual specificity phosphatase 5)
- SSH3 (slingshot protein phosphatase 3)

Complexes and other annotated entities (4):
- PPP4C-PPP4R2-PPP4R3A protein phosphatase 4 complex: enables, NAS PMID:18614045
- PPP4C-PPP4R1 protein phosphatase 4 complex: enables, IDA PMID:18715871
- PPP4C-PPP4R2-PPP4R3B protein phosphatase 4 complex: enables, IMP PMID:18614045
- STRIPAK complex, STRIP1-STRN3 variant: enables, IDA PMID:33633399

Further genes annotated to more specific terms (109):
- ACP1 (acid phosphatase 1)
- ACP3 (acid phosphatase 3)
- ACP4 (acid phosphatase 4)
- BCKDK (branched chain keto acid dehydrogenase kinase)
- CAMK2G (calcium/calmodulin dependent protein kinase II gamma)
- CDC14A (cell division cycle 14A)
- CDC14B (cell division cycle 14B)
- CDC14C (cell division cycle 14C)
- CPPED1 (calcineurin like phosphoesterase domain containing 1)
- CTDSP1 (CTD small phosphatase 1)
- CTDSP2 (CTD small phosphatase 2)
- CTDSPL (CTD small phosphatase like)
- DUSP10 (dual specificity phosphatase 10)
- DUSP11 (dual specificity phosphatase 11)
- DUSP13A (dual specificity phosphatase 13A)
- DUSP13B (dual specificity phosphatase 13B)
- DUSP14 (dual specificity phosphatase 14)
- DUSP15 (dual specificity phosphatase 15)
- DUSP18 (dual specificity phosphatase 18)
- DUSP19 (dual specificity phosphatase 19)
- DUSP22 (dual specificity phosphatase 22)
- DUSP23 (dual specificity phosphatase 23)
- DUSP28 (dual specificity phosphatase 28)
- DUSP29 (dual specificity phosphatase 29)
- DUSP3 (dual specificity phosphatase 3)
- DUSP7 (dual specificity phosphatase 7)
- EYA1 (EYA transcriptional coactivator and phosphatase 1)
- EYA2 (EYA transcriptional coactivator and phosphatase 2)
- EYA3 (EYA transcriptional coactivator and phosphatase 3)
- EYA4 (EYA transcriptional coactivator and phosphatase 4)
- FIG4 (FIG4 phosphoinositide 5-phosphatase)
- ILKAP (ILK associated serine/threonine phosphatase)
- LCK (LCK proto-oncogene, Src family tyrosine kinase)
- MDP1 (magnesium dependent phosphatase 1)
- MTMR14 (myotubularin related protein 14)
- MTMR3 (myotubularin related protein 3)
- MTMR4 (myotubularin related protein 4)
- MTMR6 (myotubularin related protein 6)
- MTMR7 (myotubularin related protein 7)
- MYH3 (myosin heavy chain 3)
- MYH6 (myosin heavy chain 6)
- MYH8 (myosin heavy chain 8)
- PALD1 (phosphatase domain containing paladin 1)
- PDP1 (pyruvate dehydrogenase phosphatase catalytic subunit 1)
- PDP2 (pyruvate dehydrogenase phosphatase catalytic subunit 2)
- PGAM5 (PGAM family member 5, mitochondrial serine/threonine protein phosphatase)
- PGP (phosphoglycolate phosphatase)
- PHLPP1 (PH domain and leucine rich repeat protein phosphatase 1)
- PHLPP2 (PH domain and leucine rich repeat protein phosphatase 2)
- PHPT1 (phosphohistidine phosphatase 1)
- PP2D1 (protein phosphatase 2C like domain containing 1)
- PPA1 (inorganic pyrophosphatase 1)
- PPA2 (inorganic pyrophosphatase 2)
- PPM1D (protein phosphatase, Mg2+/Mn2+ dependent 1D)
- PPM1E (protein phosphatase, Mg2+/Mn2+ dependent 1E)
- PPM1J (protein phosphatase, Mg2+/Mn2+ dependent 1J)
- PPM1K (protein phosphatase, Mg2+/Mn2+ dependent 1K)
- PPM1L (protein phosphatase, Mg2+/Mn2+ dependent 1L)
- PPM1M (protein phosphatase, Mg2+/Mn2+ dependent 1M)
- PPP1R3C (protein phosphatase 1 regulatory subunit 3C)
- PPP3CA (protein phosphatase 3 catalytic subunit alpha)
- PPP3CB (protein phosphatase 3 catalytic subunit beta)
- PPP3CC (protein phosphatase 3 catalytic subunit gamma)
- PPP4C (protein phosphatase 4 catalytic subunit)
- PPP6C (protein phosphatase 6 catalytic subunit)
- PPTC7 (protein phosphatase targeting COQ7)
- PTK2 (protein tyrosine kinase 2)
- PTP4A1 (protein tyrosine phosphatase 4A1)
- PTP4A2 (protein tyrosine phosphatase 4A2)
- PTP4A3 (protein tyrosine phosphatase 4A3)
- PTPDC1 (protein tyrosine phosphatase domain containing 1)
- PTPN13 (protein tyrosine phosphatase non-receptor type 13)
- PTPN14 (protein tyrosine phosphatase non-receptor type 14)
- PTPN18 (protein tyrosine phosphatase non-receptor type 18)
- PTPN2 (protein tyrosine phosphatase non-receptor type 2)
- PTPN21 (protein tyrosine phosphatase non-receptor type 21)
- PTPN22 (protein tyrosine phosphatase non-receptor type 22)
- PTPN23 (protein tyrosine phosphatase non-receptor type 23)
- PTPN3 (protein tyrosine phosphatase non-receptor type 3)
- PTPN4 (protein tyrosine phosphatase non-receptor type 4)
- PTPN5 (protein tyrosine phosphatase non-receptor type 5)
- PTPN6 (protein tyrosine phosphatase non-receptor type 6)
- PTPN7 (protein tyrosine phosphatase non-receptor type 7)
- PTPN9 (protein tyrosine phosphatase non-receptor type 9)
- PTPRA (protein tyrosine phosphatase receptor type A)
- PTPRB (protein tyrosine phosphatase receptor type B)
- PTPRC (protein tyrosine phosphatase receptor type C)
- PTPRD (protein tyrosine phosphatase receptor type D)
- PTPRE (protein tyrosine phosphatase receptor type E)
- PTPRG (protein tyrosine phosphatase receptor type G)
- PTPRH (protein tyrosine phosphatase receptor type H)
- PTPRJ (protein tyrosine phosphatase receptor type J)
- PTPRK (protein tyrosine phosphatase receptor type K)
- PTPRM (protein tyrosine phosphatase receptor type M)
- PTPRN2 (protein tyrosine phosphatase receptor type N2)
- PTPRO (protein tyrosine phosphatase receptor type O)
- PTPRQ (protein tyrosine phosphatase receptor type Q)
- PTPRR (protein tyrosine phosphatase receptor type R)
- PTPRT (protein tyrosine phosphatase receptor type T)
- PTPRU (protein tyrosine phosphatase receptor type U)
- PTPRZ1 (protein tyrosine phosphatase receptor type Z1)
- RIPK1 (receptor interacting serine/threonine kinase 1)
- RPAP2 (RNA polymerase II associated protein 2)
- SBF1 (SET binding factor 1)
- STYXL2 (serine/threonine/tyrosine interacting like 2)
- TAB1 (TGF-beta activated kinase 1 (MAP3K7) binding protein 1)
- TNS2 (tensin 2)
- TPTE (transmembrane phosphatase with tensin homology)
- UBASH3B (ubiquitin associated and SH3 domain containing B)

Identifier: GO:0004721
Synonyms: phosphoprotein phosphohydrolase activity; protein phosphatase activity
Parent terms: is a phosphatase activity; is a catalytic activity, acting on a protein
Child terms with annotated genes: protein serine/threonine phosphatase activity (104); protein tyrosine phosphatase activity (97); protein tyrosine/serine/threonine phosphatase activity (28); protein tyrosine/threonine phosphatase activity (8); transmembrane receptor protein phosphatase activity (17); MAP kinase phosphatase activity (19); [3-methyl-2-oxobutanoate dehydrogenase (lipoamide)]-phosphatase activity (1); myosin-light-chain-phosphatase activity (1); [phosphorylase] phosphatase activity (2); protein histidine phosphatase activity (1); histone phosphatase activity (3)
